GO term: actin filament polymerization
Species: Caenorhabditis elegans
Database: Gene Ontology annotations
Description: Assembly of actin filaments by the addition of actin monomers to a filament.
Identifier: GO:0030041
Synonyms: actin polymerization
Parent terms: is a actin polymerization or depolymerization; is a protein polymerization
Aspect: biological process
Evidence codes: IBA biological aspect of ancestor; IEA electronic annotation

Genes annotated directly (2):
- arx-4 (putative actin-related protein 2/3 complex subunit 2): involved in, IEA; IBA
- arx-6 (putative actin-related protein 2/3 complex subunit 4): involved in, IEA

Genes annotated directly: involved in, IBA (9):
- cyk-1 (WAPL domain-containing protein)
- ddl-1 (WASH complex subunit homolog 3)
- exc-6 (Excretory canal abnormal protein 6)
- ifas-1 (PUD1_2 domain-containing protein)
- ifas-2 (Inducible FAScin Domain containing)
- ifas-3 (Ig-like domain-containing protein)
- inft-2 (FH2 domain-containing protein)
- ttc-17 (TPR_REGION domain-containing protein)
- wshc-5 (WASH complex subunit strumpellin)
